Organism: Macaca mulatta
Source: Gene Ontology annotations
Aspect: biological process
Further genes annotated only to more specific terms: 622
Evidence codes: IEA electronic annotation

Genes annotated directly (3):
- G6PC1 (glucose-6-phosphatase catalytic subunit 1): involved in, IEA
- C1QTNF3 (C1q and TNF related 3): involved in, IEA
- ADCY8 (adenylate cyclase 8): involved in, IEA

GO term: chemical homeostasis
Any biological process involved in the maintenance of an internal steady state of a chemical.
Identifier: GO:0048878
Parent terms: is a homeostatic process
Child terms with annotated genes: carbohydrate homeostasis (111); monoatomic ion homeostasis (356); intracellular chemical homeostasis (396); lipid homeostasis (128); inorganic ion homeostasis (302); multicellular organismal-level chemical homeostasis (44)
